Organism: Homo sapiens
Source: Enrichr library DisGeNET
Set type: genes associated with a disease
Resource: https://www.disgenet.org

Genes (90):
ICOS ACP5 TNFRSF1B ADAMTS3 SH2D1A PALB2 CASP8 NFKB1 IL2RA NCF2 RNU4ATAC KRAS NFKB2 NLRC4 SMAD4 MS4A1 TNFRSF1A UNG RAG2 TNFSF11 CCBE1 PSMB8 PRKCD IL6 SNX10
PALLD OTULIN FAT4 RAG1 NRSN1 DCLRE1C ADA TMED2 LACC1 PSTPIP1 XIAP CDKN2A TPPP IL7R ATM LYST SLC29A3 PRF1 TRAC TNFRSF13C SMPD1 IRF8 TNFSF12 BRCA1 MCM4
CD81 TNFRSF13B FOXP3 PIK3CD TCIRG1 PTPRC LIG4 NLRP3 CD28 HLA-DRB1 TPP2 IGH IL2RG TP53 CD19 ITK CTLA4 NCF1 MVK ITGA4 STIM1 RAB27A RMRP CHP1 APOA1
CCND1 CYBB ABCA1 BRCA2 MIF CHD7 LRBA CLCN7 CD9 TSC1 CYBA TSC2 CR2 AICDA CD27

Gene list: Lymphadenopathy
